Compound: PD119165
Species: Homo sapiens
Database: Probes & Drugs

Targets (4):
- GSK3B (glycogen synthase kinase 3 beta): biochemical pActivity 6.41
- ROCK1 (Rho associated coiled-coil containing protein kinase 1): biochemical pActivity 6.03
- RPS6KB1 (ribosomal protein S6 kinase B1): biochemical pActivity 7.66
- PRKACA (protein kinase cAMP-activated catalytic subunit alpha): biochemical pActivity 5.96
